# Ventricular radial glial cell, Brain

Organism: Homo sapiens
Source: CellMarker 2.0
Tissue: Brain
Condition: normal

Marker genes (2):
- CCN2 (cellular communication network factor 2): reported as CTGF; experiment (PMID 34390642)
- FBXO32 (F-box protein 32): experiment (PMID 34390642)

Papers: Chromatin and gene-regulatory dynamics of the developing human cerebral cortex at single-cell resolution. Cell 2021 (PMID 34390642)
